Organism: Homo sapiens
Source: Probes & Drugs

Targets (5):
- CYP2C9 (cytochrome P450 family 2 subfamily C member 9): biochemical pActivity 5.75
- CYP2C19 (cytochrome P450 family 2 subfamily C member 19): biochemical pActivity 5.8
- CYP3A4 (cytochrome P450 family 3 subfamily A member 4): biochemical pActivity 5.65
- CYP1A2 (cytochrome P450 family 1 subfamily A member 2): biochemical pActivity 5.65
- POLB (DNA polymerase beta): biochemical pActivity 6.85

Compound: PD228753
